# APOBEC3C

Organism: Homo sapiens
Source: Harmonizome dataset Pathway Commons Protein-Protein Interactions
Set type: interacting protein
Association: protein-protein associations from low-throughput or high-throughput protein-protein interaction data
Measurement: association by data aggregation

apolipoprotein B mRNA editing enzyme, catalytic polypeptide-like 3C. This gene is a member of the cytidine deaminase gene family. It is one of seven related genes or pseudogenes found in a cluster thought to result from gene duplication, on chromosome 22. Members of the cluster encode proteins that are structurally and functionally related to the C to U RNA-editing cytidine deaminase APOBEC1. It is thought that the proteins may be RNA editing enzymes and have roles in growth or cell cycle control. [provided by RefSeq, Jul 2008] (NCBI Entrez Gene Database, 27350)

Genes (524):
ACTBL2, RPL32, MAPRE1, DNAJB1, SRSF6, STON2, RPS10, HNRNPDL, CPSF7, STX4, HNRNPU, PSMG1, RNASEH1, SLC3A2, RFC4, DDB2, NUP210, SAR1A, CACYBP, ZYX, EIF4A1, KRT18, RPL10A, GTPBP4, RPN1,
RUVBL2, MRTO4, RNASE3, SNRPB, KANK2, HMGA1, ZW10, AKR1C1, MACF1, ACACA, RBM3, PRPS2, RAB11B, GDI2, PFKP, ECPAS, COLGALT1, YWHAE, NAT10, PSMA6, RPL7, ST13, RFC1, XRCC6, ESYT2,
RPS24, RPS13, STXBP3, RECQL, LGALS1, PRPF4, AHNAK, EIF2S3, AZU1, COPB1, PSMA2, CCT2, KIDINS220, TRAP1, HSPA1B, CFL1, RPS8, CSNK2B, RCC1, MDN1, EPN1, BAG2, HNRNPH2, IPO5, RPA1,
IGF2BP3, H2AC1, DDX6, SLC25A1, RPS7, FTSJ3, HMGB2, RFC3, TPM3, MRPS23, RBM42, PCNA, NHP2, MPG, PDCD10, ITGB1, U2AF1, H4C6, HNRNPA3, UBC, LRRC59, IDI1, RPS27, EIF3F, BZW2,
NUP205, ELAVL1, RPS16, C1QBP, ALDH1B1, TUBB4B, PES1, LDHB, GTF2I, HNRNPH1, SRSF9, HNRNPM, H1-10, PFKL, YWHAQ, ACTR3, CLIC2, SNU13, SRI, TIAL1, HADHA, GLUD1, PSMC6, MAP4, EIF5B,
PSMB1, SMAP2, RPA2, TK1, TTC9C, RPS6, FLNB, RPS17, ITGA4, CNOT1, OLA1, ANP32B, VPS35, CNN2, EEF2, DLD, RPL4, SEC23B, ANXA1, RSL1D1, CAPZA1, YBX1, CORO1C, RBM39, BANF1,
AARS1, AP2B1, H1-5, PA2G4, SRP14, SART1, SF3B2, TFRC, RPL24, SNRPA1, HNRNPA1, RAC1, IMPDH2, ACLY, EPS15, NUCLEOLIN, LCP1, TLN1, QKI, KPNA2, MYL12B, ILF3, KARS1, YWHAH, LSM12,
ATP6V1B2, PHB1, EFTUD2, SOX15, HNRNPA0, LIG3, RBM4, SCRIB, CELF2, RPS15A, CMSS1, CLTC, CLTB, NAA15, SND1, TRMT112, SNRPD3, PELP1, CSNK2A1, RPS18, UHRF1, FLOT1, SEC24C, MNDA, GSTK1,
MRPL13, CRCP, IQGAP1, KPNB1, RPL36, RSU1, TOP1, POLR3C, RPS11, DDX18, LYZ, NUP155, ACTN4, FOXK1, FDFT1, MPP1, IGF2R, CAPZB, BROX, HNRNPC, YWHAZ, KRT5, MRPS9, PDLIM5, PPP2CA,
PDHB, RPL6, POLR1C, ARPC4, PABPN1, ZFP91, CAPRIN1, RPL15, LRBA, RPL23A, CPNE1, CIRBP, RPS9, SIPA1, PPID, FAU, RAE1, AP2M1, RAB5C, RAB10, NDUFV2, PDAP1, PSMD11, MRPS28, SYNCRIP,
NARS1, NAPA, RPL19, RBM12, STOM, YWHAG, TIMM13, LDHA, NAPG, MCM2, SSBP1, SEPTIN2, CLNS1A, PSMG2, NDUFS3, RPL13A, MCM3, HNRNPD, RFC5, ATP5F1A, ALYREF, PRKDC, RFC2, CALR, DAZAP1,
EPB41, NACA, SF3B3, G3BP2, SRSF5, TGM2, FLOT2, PSMD13, RBM28, PDIA6, ESYT1, DHX30, RBMX, NPM1, DHX15, MARK2, MYL4, AIMP2, EMG1, SMCHD1, HNRNPK, UBA52, YES1, KRT2, PI4KA,
ILK, NXF1, POLR2C, EEF1B2, G6PD, VASP, MMS19, SEC61B, ARL2, CBX3, SNRNP70, SF3A3, DNAJC9, VCL, RPL31, RPL23, PRDX6, ENO1, PRPF19, PAICS, SRSF3, USP39, MSH2, PSMB5, PDCD5,
NDUFA9, ARPC3, MRPS34, MSN, SEC22B, PRDX3, ERLIN2, SLIRP, IPO4, SERBP1, PSMB3, POLR3A, USP10, RPS2, TFAM, KRT31, HNRNPF, FEN1, DIMT1, YTHDF2, NECAP2, RPS29, DAB2, PPP1CA, RPS26,
HSPA9, PSMA5, SRSF1, PUF60, RPS23, H2AZ2, CLIC5, H2BC12L, HDAC1, G3BP1, BAG6, FERMT3, RPS25, SNAP23, MCM6, RPL29, USP15, GNAI3, HSPG2, DIAPH1, PAFAH1B2, MYH10, CKAP5, SF3B1, FBL,
PRKCB, VAPA, MRPS6, PKM, GLRX3, RPL35, DDX47, CNBP, PRMT5, DDX1, H2BC1, SHBG, ATP5F1C, RPS3A, ARHGEF1, FSCN1, RPL17, ATP5F1B, RALY, RPL36A, RPL18, RPL22, HSPA5, RPL12, RBBP4,
UBE2L3, GAR1, NOP58, SUB1, RBMS1, RPS28, GART, BMP2K, YWHAB, RAB7A, SRSF7, CCT4, TPR, PHGDH, RPL28, VPS28, H1-2, MGME1, CCT5, EIF5, NDUFA2, TRAF3, RPL38, PTGES3, RPLP2,
RNH1, RPS15, PARP1, SUPT5H, DHX9, YBX3, TTLL12, MDH2, MSH3, COMT, ITGA5, SRPK2, XPO1, FN1, EIF3K, GALE, DDX56, SNRPA, MYH9, CAND1, RPS14, ARF6, STIP1, FUS, CPSF6,
UBE2M, NCBP1, SEPTIN9, SF1, RPL5, MRPL16, RPS4X, RAP1B, AFDN, RPL14, UBE2N, SPTBN1, XRCC1, RTRAF, RPL8, LASP1, TUBB6, HNRNPAB, RCC2, RPL21, KRT1, SSB, EIF3B, LLGL2, ACOT13,
GSTO1, HSPA8, ABCF1, PPP2R1A, POLG, HNRNPA2B1, DDB1, MYL6, AP2A1, RBM14, NDUFA5, PGK1, POLR3B, PICALM, DDX5, CAP1, HMGB1, KRT10, GMPS, FARSB, POLR3F, FLNA, PGAM5, H2BC11, RAP2B,
CTSG, XRCC5, TKT, RTCB, ALDOA, TARS1, AP2A2, RPL27A, RAB35, ITGAV, VPS26A, SRP9, COPE, ANXA2, U2AF2, PSMB2, EIF4H, CORO1B, SNRPE, RPS3, QARS, FGFBP1, SET, PRMT1

Link: http://www.ncbi.nlm.nih.gov/gene/27350
